ZNF710 (zinc finger protein 710)
Homo sapiens, ChEA3, ARCHS4 co-expression library

Content: the 300 genes whose expression follows the factor's most closely across public RNA-seq samples

Co-expressed genes (300):
ARAP1 EHBP1L1 PPP1R9B SPI1 RXRA HCK ZBTB7B SBNO2 GRK2 VASP RAPGEF1 GNAI2 NADK LILRB2 ARRB2 FMNL1 GMIP PBX2 MYO9B SH3BP1 EFHD2 NCF2 WDTC1 NFAM1 WAS
SIRPA PLEKHO2 ZDHHC18 ITGB2 OSCAR NBEAL2 MAN2B1 TCIRG1 MYO1F LILRB3 PPP1R18 PILRA OGFR STK40 ZNF865 MARK2 FBRS FGR LRRC25 ELF4 CSNK1G2 PLCB2 CSK CYTH4 NCF1C
STAT6 C5AR1 TNFRSF1B TLR8 KLF13 XPO6 CIC ZYX PLEKHM2 ATXN7L3 LGALS9 RAB35 DOK3 ARHGAP27 ADAM8 NCF1 MED25 PRKACA RARA ABTB1 SECTM1 ARHGAP30 PRKCD PTAFR PNPLA6
DYSF MPEG1 CCR1 DNM2 LRP10 GLT1D1 ALOX5 ARHGEF2 TYK2 UNC93B1 MAP3K11 SH3BP5L CFP MAP3K3 CTSS SLC6A6 TRIM25 CEACAM3 ARHGEF11 PPP1R12C HK3 GRN GNB2 TFE3 RIN3
LYN NCF1B LFNG NCF4 PREX1 GRINA AP5B1 PPP6R1 DENND4B CXCR1 TYROBP UPF1 TNFRSF10C SLC45A4 LSP1 SIPA1 SMAP2 RPS6KA1 SLC43A2 SIGLEC5 MKNK2 ADGRE3 TNIP1 PITPNM1 TFEB
TMEM259 ITGAX ATG16L2 AKNA IMPDH1 SLC15A3 TYMP MBOAT7 DNAJC5 PHC2 CTSZ PSAP ARHGAP4 SIRPB2 CXCR2 IQSEC1 MOB3A GPSM3 FPR1 FAM157A TGFB1 ARHGAP45 IL6R CEBPB IL17RA
RAB43 EMILIN2 GRK6 RASSF2 HLA-B CHST15 FRAT2 ARHGEF1 RNF19B FPR2 IGF2R CORO1A SLC12A9 SIGLEC9 CYBB FRAT1 PRR12 RASGRP4 P2RY13 SIGLEC14 MINK1 NEURL4 WDR81 PTPN6 DCAF15
ABCA7 ZNF787 FAM78A LRCH4 ADGRE5 R3HDM4 CHMP4B HRH2 LILRA6 HLA-A CYBA PARP10 MNDA THEMIS2 SUN2 CCDC88B SHKBP1 MMP25 TLR4 SIRPB1 SH3BP2 TNFRSF1A SBF1 MLLT6 NLRC4
ZNF467 PGAP6 TLN1 LILRA1 MGAT1 REXO1 ADGRG3 DENND3 FCGR3A MCL1 LAPTM5 CTDNEP1 ADCY7 ZMIZ2 ABHD17A INPPL1 GAK STK10 ICAM3 GRAMD1A MAPKAPK2 FCN1 FLII FCGRT ISY1-RAB43
MAP7D1 BCL3 TNK2 PKN1 DGKZ MEF2D EHD1 RGS14 CSF3R MXD1 GAA KLF16 KCNQ1 BAG6 ESRRA ULK1 SMCR8 RAB5C LENG8 PIK3R5 TEPSIN PTK2B CTDSP1 FAM53B ZSWIM8
KMT2B HCLS1 TAOK2 PACS1 AP1B1 DHX34 ZFAND3 ANAPC2 HLA-C NFKB2 NUCB1 USP19 AKT1 MYO18A FLOT2 CLCN7 BTBD2 PLBD1 ERF PARVG SEC14L1 DPEP2 FCGR3B ITPK1 ELL
ABR RNF44 YPEL3 TNFRSF14 PLEKHO1 SEPTIN9 N4BP1 NRROS TLR2 STRN4 LIMK2 ITGAM PCNX3 SEMA4A CSF1R ANXA11 FBXL19 RELT VNN2 PXN FGD3 LCP1 IRF5 GSK3A CLASRP
